# PMC9986071-CAS-114-948-s010.xlsx-Table S14-Table S14 Altered Expression Of Genes Associated With Cell Cycle By Knock Down Of ODAM

Organism: Homo sapiens
Source: Enrichr library Rummagene signatures
Set type: gene sets mined from supplementary tables of open-access papers
Resource: https://rummagene.com/

Labelled down (26):
BRCA2 CD2AP CDC45 CDC7 CDK19 CEP55 DDIAS EXO1 FANCA FBXW5 FZD3 GTSE1 HASPIN HELLS IQGAP3 JUND KIF3B KNSTRN MAD1L1 MYBL2 OIP5 ORC6 PHLDA1 SMC1A SMC4
XRCC2

Study: PMC9986071
